Disease: oropharynx cancer
Species: Homo sapiens
Database: Alliance of Genome Resources disease annotations
Description: A pharynx cancer that is located in the oropharynx.
Identifier: DOID:8557
Synonyms: cancer of oropharnyx; cancer of the oropharynx; malignant neoplasm of oropharynx; malignant oropharyngeal tumor; malignant tumor of oropharynx; malignant tumour of mesopharynx
Parent terms: is a pharynx cancer; is a Oropharyngeal Neoplasms
Child terms with annotated genes: tonsil cancer (12)
Evidence codes: IDA direct assay; IEP expression pattern

Associated genes (2):
- ERN1 (endoplasmic reticulum to nucleus signaling 1): marker, IEP PMID:31187548
- MIR155 (microRNA 155): implicated, IDA PMID:28347920

Further genes annotated to more specific terms (11):
NTRK3, KDM6A, UCHL1, SLC3A2, FGFR3, ATR, XRN2, SLC7A5, MTUS1, KMT2C, TP53
